# congenital disorder of glycosylation Ij

Organism: Drosophila melanogaster
Source: Alliance of Genome Resources disease annotations
Evidence codes: IEA electronic annotation

A congenital disorder of glycosylation I that is characterized by hypotonia, intractable seizures, developmental delay, microcephaly and severe fetal hypokinesia and has material basis in homozygous or compound heterozygous mutation in the DPAGT1 gene, which encodes UDP-GlcNAc:dolichyl-phosphate N-acetylglucosamine phosphotransferase, on chromosome 11q23.

Associated genes (1):
- Alg7 (Alg7 dolichyl-phosphate N-acetylglucosaminephosphotransferase): implicated, CEA (P{TRiP.HMC03443}unspecified) PMID:36166480 | implicated via orthology, IEA based on DPAGT1 (Hsa)

Identifier: DOID:0080562
Synonyms: CDG1J; CDG Ij; CDGIj; congenital disorder of glycosylation 1j; congenital disorder of glycosylation type 1J; congenital disorder of glycosylation, type IJ
Parent terms: is a congenital disorder of glycosylation type I; is a autosomal recessive disease
